Organism: Homo sapiens
Source: Alliance of Genome Resources disease annotations
Evidence codes: IAGP association of genotype and phenotype; IEA electronic annotation

Associated genes (1):
- DNMT3A (DNA methyltransferase 3 alpha): implicated, IAGP | implicated via orthology, IEA based on Dnmt3a (Mmu)

Disease: Tatton-Brown-Rahman syndrome
A syndromic intellectual disability characterized by tall stature, a distinctive facial appearance, and impaired intellectual development that has material basis in heterozygous mutation in the DNMT3A gene on chromosome 2p23.3.
Identifier: DOID:0112339
Synonyms: DNMT3A overgrowth syndrome; DOS; Tatton-Brown-Rahman overgrowth syndrome; TBRS
Parent terms: is a autosomal dominant disease; is a syndromic intellectual disability; is a syndrome; is a Gigantism; is a Growth Disorders
